Myotis keaysi: curated Gene Ontology annotations
Source: UniProt-GOA
Evidence codes: ISS sequence or structural similarity

mitochondrial inner membrane (cellular component, GO:0005743)
- MT-CYB (Cytochrome b): located in, ISS
